# Proteoglycans in cancer (part 1 of 2)

Organism: Homo sapiens
Source: miEAA, KEGG mature

microRNAs (2077):
hsa-miR-4701-5p hsa-miR-4646-3p hsa-miR-141-3p hsa-miR-3975 hsa-miR-4645-3p hsa-miR-1251-3p hsa-miR-6808-3p hsa-miR-6770-3p hsa-miR-372-5p hsa-miR-520d-3p hsa-miR-8066 hsa-miR-526a-5p hsa-miR-671-5p hsa-miR-6764-5p hsa-miR-4254 hsa-miR-6078 hsa-miR-6515-5p hsa-miR-374c-5p hsa-miR-548am-5p hsa-miR-224-3p hsa-miR-4446-3p hsa-miR-20a-5p hsa-miR-378i hsa-miR-548aw hsa-miR-654-5p
hsa-miR-4425 hsa-miR-1207-3p hsa-miR-3620-3p hsa-miR-4731-3p hsa-miR-562 hsa-miR-5089-3p hsa-miR-676-5p hsa-miR-302a-5p hsa-miR-7973 hsa-miR-3922-5p hsa-miR-4780 hsa-miR-3190-5p hsa-miR-520d-5p hsa-miR-25-3p hsa-miR-449b-5p hsa-miR-3679-3p hsa-miR-4652-5p hsa-miR-32-3p hsa-miR-4712-3p hsa-miR-4722-5p hsa-miR-3180 hsa-miR-7106-5p hsa-miR-4464 hsa-miR-4723-5p hsa-miR-635
hsa-miR-5581-3p hsa-miR-6794-5p hsa-miR-6839-5p hsa-miR-214-5p hsa-miR-6855-5p hsa-miR-888-5p hsa-miR-8061 hsa-miR-4645-5p hsa-miR-6882-3p hsa-miR-603 hsa-miR-499b-3p hsa-miR-4438 hsa-miR-3649 hsa-miR-16-1-3p hsa-miR-6819-5p hsa-miR-568 hsa-miR-8075 hsa-miR-6844 hsa-miR-4516 hsa-miR-920 hsa-miR-7848-3p hsa-miR-378b hsa-miR-6846-5p hsa-miR-6727-3p hsa-miR-3940-5p
hsa-miR-6749-3p hsa-miR-1911-3p hsa-miR-6800-5p hsa-miR-301b-3p hsa-miR-136-5p hsa-miR-648 hsa-miR-548o-5p hsa-miR-455-5p hsa-miR-488-5p hsa-miR-29a-3p hsa-miR-216a-3p hsa-miR-5194 hsa-miR-362-5p hsa-miR-8077 hsa-miR-3153 hsa-miR-1322 hsa-miR-6744-5p hsa-miR-7114-3p hsa-miR-4659b-3p hsa-miR-151b hsa-miR-5688 hsa-miR-5706 hsa-miR-4534 hsa-miR-5093 hsa-miR-185-3p
hsa-miR-377-3p hsa-miR-4252 hsa-miR-7974 hsa-miR-1278 hsa-miR-556-5p hsa-miR-34a-3p hsa-miR-1295b-5p hsa-miR-511-3p hsa-miR-154-5p hsa-miR-889-5p hsa-miR-645 hsa-miR-4506 hsa-miR-7107-3p hsa-miR-3654 hsa-miR-4710 hsa-miR-6509-3p hsa-miR-4680-5p hsa-miR-4794 hsa-miR-8078 hsa-miR-487b-3p hsa-miR-378c hsa-miR-6891-5p hsa-miR-519c-3p hsa-miR-15b-5p hsa-miR-1180-5p
hsa-miR-7109-5p hsa-miR-6804-5p hsa-miR-346 hsa-miR-4329 hsa-miR-3916 hsa-miR-342-3p hsa-miR-3152-5p hsa-miR-4260 hsa-miR-30d-3p hsa-miR-381-3p hsa-miR-1295a hsa-miR-3137 hsa-miR-4779 hsa-miR-6766-5p hsa-miR-1179 hsa-miR-572 hsa-miR-6784-5p hsa-miR-3662 hsa-miR-8055 hsa-miR-5003-5p hsa-miR-451a hsa-miR-28-3p hsa-miR-6795-3p hsa-miR-1976 hsa-miR-495-3p
hsa-miR-1261 hsa-miR-1185-1-3p hsa-miR-548av-5p hsa-miR-30e-5p hsa-miR-519d-3p hsa-miR-6843-3p hsa-miR-21-3p hsa-miR-3675-3p hsa-miR-6720-5p hsa-miR-502-3p hsa-miR-6747-3p hsa-miR-6795-5p hsa-miR-193a-5p hsa-miR-6893-3p hsa-miR-4666b hsa-miR-1296-5p hsa-miR-6745 hsa-miR-23c hsa-miR-3664-3p hsa-miR-3176 hsa-miR-769-5p hsa-miR-4687-3p hsa-miR-518e-5p hsa-miR-593-3p hsa-miR-6890-3p
hsa-miR-1255b-2-3p hsa-miR-138-1-3p hsa-miR-142-3p hsa-miR-8069 hsa-miR-6069 hsa-miR-126-3p hsa-miR-6133 hsa-miR-4662a-5p hsa-miR-548ap-5p hsa-miR-5010-5p hsa-miR-302d-5p hsa-miR-6893-5p hsa-miR-6784-3p hsa-miR-4458 hsa-miR-3670 hsa-miR-548ay-3p hsa-miR-1343-5p hsa-miR-7158-3p hsa-miR-4485-5p hsa-miR-718 hsa-miR-6848-5p hsa-miR-5787 hsa-miR-196a-3p hsa-miR-639 hsa-miR-4716-3p
hsa-miR-93-5p hsa-miR-6508-3p hsa-miR-3174 hsa-miR-1249-5p hsa-miR-3672 hsa-miR-101-5p hsa-miR-6773-3p hsa-miR-34a-5p hsa-miR-4632-3p hsa-miR-335-5p hsa-miR-1471 hsa-miR-3156-3p hsa-miR-526b-3p hsa-miR-6505-5p hsa-miR-6504-3p hsa-miR-6887-3p hsa-miR-1267 hsa-miR-520f-5p hsa-miR-4263 hsa-miR-4725-3p hsa-miR-6749-5p hsa-miR-642a-5p hsa-miR-2392 hsa-miR-6797-3p hsa-miR-6799-3p
hsa-miR-6884-5p hsa-miR-4312 hsa-miR-4684-5p hsa-miR-4638-5p hsa-miR-2115-3p hsa-miR-6506-5p hsa-miR-10a-5p hsa-miR-4670-3p hsa-miR-6825-5p hsa-miR-613 hsa-miR-3064-3p hsa-miR-936 hsa-miR-876-3p hsa-miR-766-5p hsa-miR-7706 hsa-miR-367-5p hsa-miR-3674 hsa-miR-6884-3p hsa-miR-4284 hsa-miR-33b-5p hsa-miR-376a-3p hsa-miR-19a-3p hsa-miR-4722-3p hsa-miR-296-5p hsa-miR-199a-3p
hsa-miR-6816-5p hsa-miR-4426 hsa-miR-7515 hsa-miR-1285-3p hsa-miR-1253 hsa-miR-150-3p hsa-miR-4637 hsa-miR-99b-5p hsa-miR-3185 hsa-miR-365b-3p hsa-miR-5585-5p hsa-miR-569 hsa-miR-4741 hsa-miR-4735-5p hsa-miR-425-5p hsa-miR-3650 hsa-miR-2052 hsa-miR-149-5p hsa-miR-323a-3p hsa-miR-6134 hsa-miR-1184 hsa-miR-6500-5p hsa-miR-6755-5p hsa-miR-5692a hsa-let-7b-3p
hsa-miR-4535 hsa-miR-6895-3p hsa-miR-3960 hsa-miR-3620-5p hsa-miR-5693 hsa-miR-4316 hsa-miR-190b-5p hsa-miR-548aq-3p hsa-miR-373-3p hsa-miR-942-5p hsa-miR-6787-5p hsa-miR-548p hsa-miR-3689b-3p hsa-miR-4683 hsa-miR-6826-5p hsa-miR-4257 hsa-miR-6739-3p hsa-miR-1226-3p hsa-miR-6881-3p hsa-miR-938 hsa-miR-6793-3p hsa-miR-6872-5p hsa-miR-3660 hsa-miR-8063 hsa-miR-29b-3p
hsa-miR-6733-5p hsa-miR-499a-3p hsa-miR-423-3p hsa-miR-4266 hsa-miR-1226-5p hsa-miR-4521 hsa-miR-4267 hsa-miR-4659a-3p hsa-miR-8062 hsa-miR-371a-3p hsa-miR-4670-5p hsa-let-7i-3p hsa-miR-3913-5p hsa-miR-625-5p hsa-miR-4468 hsa-miR-4524a-3p hsa-miR-571 hsa-let-7a-3p hsa-miR-4695-3p hsa-miR-18a-5p hsa-miR-3191-5p hsa-miR-6866-5p hsa-miR-129-2-3p hsa-miR-2117 hsa-miR-663b
hsa-miR-632 hsa-miR-3143 hsa-miR-548aq-5p hsa-miR-6763-3p hsa-miR-4773 hsa-miR-6861-3p hsa-miR-8065 hsa-miR-939-3p hsa-miR-224-5p hsa-miR-6842-5p hsa-miR-519d-5p hsa-miR-4770 hsa-miR-6782-3p hsa-miR-3154 hsa-miR-191-3p hsa-miR-3919 hsa-miR-770-5p hsa-miR-6779-3p hsa-miR-7851-3p hsa-miR-5009-3p hsa-miR-6874-5p hsa-miR-18b-3p hsa-miR-7154-5p hsa-miR-375-3p hsa-miR-8074
hsa-miR-222-3p hsa-let-7g-5p hsa-miR-4721 hsa-miR-376c-5p hsa-miR-3178 hsa-miR-6516-5p hsa-miR-5587-5p hsa-miR-944 hsa-miR-1193 hsa-miR-185-5p hsa-miR-4530 hsa-miR-4297 hsa-miR-8058 hsa-miR-623 hsa-miR-4420 hsa-miR-4789-5p hsa-miR-6865-5p hsa-miR-744-3p hsa-miR-6870-5p hsa-miR-580-3p hsa-miR-3618 hsa-miR-133b hsa-miR-6747-5p hsa-miR-6846-3p hsa-miR-7849-3p
hsa-miR-4796-3p hsa-miR-6870-3p hsa-miR-4720-3p hsa-miR-382-3p hsa-miR-208b-5p hsa-miR-196a-5p hsa-miR-518c-5p hsa-miR-1915-3p hsa-miR-3074-3p hsa-miR-4781-5p hsa-miR-4697-5p hsa-miR-339-3p hsa-miR-380-5p hsa-miR-6828-3p hsa-miR-6718-5p hsa-miR-514b-5p hsa-miR-4261 hsa-miR-6786-3p hsa-miR-6073 hsa-miR-103a-3p hsa-miR-29c-3p hsa-miR-1238-3p hsa-miR-7112-5p hsa-miR-6811-3p hsa-miR-6787-3p
hsa-miR-500b-5p hsa-miR-3169 hsa-miR-5684 hsa-miR-6729-3p hsa-miR-550a-5p hsa-miR-586 hsa-miR-508-5p hsa-miR-4433b-3p hsa-miR-6510-3p hsa-miR-5589-5p hsa-miR-507 hsa-miR-4656 hsa-miR-6770-5p hsa-miR-655-3p hsa-miR-181c-3p hsa-miR-4765 hsa-miR-1200 hsa-miR-181a-5p hsa-miR-520c-3p hsa-miR-1224-3p hsa-miR-4789-3p hsa-miR-758-5p hsa-miR-873-5p hsa-miR-887-5p hsa-miR-631
hsa-miR-524-5p hsa-miR-5571-5p hsa-miR-668-3p hsa-miR-761 hsa-miR-2114-3p hsa-miR-4739 hsa-miR-199b-3p hsa-miR-8081 hsa-miR-8072 hsa-miR-491-3p hsa-miR-6744-3p hsa-miR-6511a-5p hsa-miR-8084 hsa-miR-6785-3p hsa-miR-7114-5p hsa-miR-6862-3p hsa-miR-1275 hsa-miR-361-5p hsa-miR-6760-5p hsa-miR-3127-3p hsa-miR-517-5p hsa-miR-1252-3p hsa-miR-4694-5p hsa-miR-1183 hsa-miR-1288-5p
hsa-miR-26a-1-3p hsa-miR-5584-5p hsa-miR-548n hsa-miR-342-5p hsa-miR-6800-3p hsa-miR-607 hsa-miR-6780b-5p hsa-miR-4317 hsa-miR-875-3p hsa-miR-135b-5p hsa-miR-4640-5p hsa-miR-504-3p hsa-miR-5195-5p hsa-miR-6859-3p hsa-miR-302b-5p hsa-miR-1270 hsa-miR-329-3p hsa-miR-550a-3p hsa-miR-5591-5p hsa-miR-3619-5p hsa-miR-149-3p hsa-miR-4441 hsa-miR-320a-3p hsa-miR-1298-5p hsa-miR-7703
hsa-miR-939-5p hsa-miR-30d-5p hsa-miR-3144-5p hsa-miR-744-5p hsa-miR-4800-5p hsa-miR-3122 hsa-miR-25-5p hsa-miR-608 hsa-miR-548ah-3p hsa-miR-4282 hsa-miR-6715a-3p hsa-miR-6837-5p hsa-miR-182-3p hsa-miR-4427 hsa-miR-1293 hsa-miR-548am-3p hsa-miR-7108-5p hsa-miR-6739-5p hsa-miR-5696 hsa-miR-197-5p hsa-miR-4762-5p hsa-miR-4483 hsa-miR-6876-3p hsa-miR-6797-5p hsa-miR-6819-3p
hsa-miR-490-3p hsa-miR-6814-3p hsa-miR-660-5p hsa-miR-6875-5p hsa-miR-6753-5p hsa-miR-509-3-5p hsa-miR-4639-3p hsa-miR-658 hsa-miR-3159 hsa-miR-3200-3p hsa-miR-6768-3p hsa-miR-376b-5p hsa-miR-3622b-5p hsa-miR-4659a-5p hsa-miR-338-3p hsa-miR-374a-5p hsa-miR-5580-3p hsa-miR-576-5p hsa-miR-513a-5p hsa-miR-1914-3p hsa-miR-3529-3p hsa-miR-4717-3p hsa-miR-7843-5p hsa-miR-574-5p hsa-miR-1268a
hsa-miR-759 hsa-miR-4726-3p hsa-miR-4650-3p hsa-miR-1237-5p hsa-miR-4300 hsa-miR-3974 hsa-miR-625-3p hsa-miR-6820-3p hsa-miR-2114-5p hsa-miR-5681a hsa-let-7a-5p hsa-miR-378f hsa-miR-4448 hsa-miR-3157-3p hsa-miR-6514-3p hsa-miR-6876-5p hsa-miR-4724-5p hsa-miR-6753-3p hsa-miR-3688-3p hsa-miR-3175 hsa-miR-4784 hsa-miR-1243 hsa-miR-140-5p hsa-miR-221-3p hsa-miR-299-3p
hsa-miR-659-5p hsa-miR-4476 hsa-miR-4717-5p hsa-miR-6883-3p hsa-miR-3665 hsa-miR-323b-5p hsa-miR-1321 hsa-miR-5006-5p hsa-miR-1306-5p hsa-miR-765 hsa-miR-3978 hsa-miR-4514 hsa-miR-466 hsa-miR-204-5p hsa-miR-6731-5p hsa-miR-542-5p hsa-miR-1206 hsa-miR-548ak hsa-miR-6761-5p hsa-miR-194-5p hsa-miR-4753-3p hsa-miR-379-5p hsa-miR-4709-5p hsa-miR-6781-3p hsa-miR-34c-3p
hsa-miR-3678-5p hsa-miR-4295 hsa-miR-378g hsa-miR-505-3p hsa-miR-299-5p hsa-miR-4776-3p hsa-miR-6748-5p hsa-miR-365a-3p hsa-miR-4786-5p hsa-miR-874-5p hsa-miR-3976 hsa-miR-3189-5p hsa-miR-4727-5p hsa-miR-4644 hsa-miR-95-5p hsa-miR-4519 hsa-miR-1909-3p hsa-miR-6077 hsa-miR-6822-3p hsa-miR-7843-3p hsa-miR-4480 hsa-miR-3126-5p hsa-miR-4524a-5p hsa-miR-6499-5p hsa-miR-5691
hsa-miR-2278 hsa-miR-4776-5p hsa-miR-412-3p hsa-miR-6862-5p hsa-miR-146a-5p hsa-miR-6785-5p hsa-miR-708-5p hsa-miR-1292-3p hsa-miR-24-3p hsa-miR-5003-3p hsa-miR-633 hsa-miR-5193 hsa-miR-3132 hsa-miR-218-2-3p hsa-miR-4801 hsa-miR-4729 hsa-miR-99b-3p hsa-miR-4258 hsa-miR-5196-3p hsa-miR-3614-3p hsa-miR-2276-5p hsa-miR-873-3p hsa-miR-6733-3p hsa-miR-126-5p hsa-miR-301a-3p
hsa-miR-548d-3p hsa-miR-5699-5p hsa-miR-7110-3p hsa-miR-335-3p hsa-miR-198 hsa-miR-6835-5p hsa-miR-100-5p hsa-miR-95-3p hsa-miR-5703 hsa-miR-181c-5p hsa-miR-7111-3p hsa-miR-7845-5p hsa-miR-1252-5p hsa-miR-144-5p hsa-miR-3155b hsa-miR-4433b-5p hsa-miR-5692c hsa-miR-450b-5p hsa-miR-6794-3p hsa-miR-181a-2-3p hsa-miR-767-5p hsa-miR-30c-5p hsa-miR-3117-5p hsa-miR-370-3p hsa-miR-4797-3p
hsa-miR-6841-5p hsa-miR-651-3p hsa-miR-20b-5p hsa-miR-3907 hsa-miR-3679-5p hsa-miR-137-3p hsa-miR-27a-5p hsa-miR-6728-3p hsa-miR-200c-5p hsa-miR-450a-1-3p hsa-miR-4301 hsa-miR-6803-3p hsa-miR-300 hsa-miR-6845-5p hsa-miR-520g-5p hsa-miR-4251 hsa-miR-548b-3p hsa-let-7b-5p hsa-miR-3124-3p hsa-miR-6500-3p hsa-miR-4429 hsa-miR-769-3p hsa-miR-297 hsa-miR-34b-5p hsa-miR-433-5p
hsa-miR-6848-3p hsa-miR-561-5p hsa-miR-340-5p hsa-miR-542-3p hsa-miR-6830-5p hsa-miR-450a-2-3p hsa-miR-1913 hsa-miR-4704-5p hsa-miR-6814-5p hsa-miR-499a-5p hsa-miR-4797-5p hsa-miR-6840-5p hsa-miR-629-3p hsa-miR-6809-3p hsa-miR-548ay-5p hsa-miR-6501-3p hsa-miR-378e hsa-miR-4450 hsa-miR-211-5p hsa-miR-7152-5p hsa-miR-548ap-3p hsa-miR-3935 hsa-miR-922 hsa-miR-675-5p hsa-miR-3160-5p
hsa-miR-584-5p hsa-miR-1202 hsa-miR-9-5p hsa-miR-3692-3p hsa-miR-4700-3p hsa-miR-4694-3p hsa-miR-367-3p hsa-miR-4733-3p hsa-miR-214-3p hsa-miR-3187-5p hsa-miR-3187-3p hsa-miR-7154-3p hsa-miR-4457 hsa-miR-365a-5p hsa-miR-223-5p hsa-miR-183-5p hsa-miR-6868-3p hsa-miR-3119 hsa-miR-410-5p hsa-miR-6758-5p hsa-miR-570-3p hsa-miR-549a-3p hsa-miR-548ad-5p hsa-miR-6829-5p hsa-miR-3123
hsa-miR-660-3p hsa-miR-3157-5p hsa-miR-3135a hsa-miR-4527 hsa-miR-296-3p hsa-miR-6815-3p hsa-miR-18a-3p hsa-miR-600 hsa-miR-5685 hsa-miR-3129-5p hsa-miR-6834-5p hsa-miR-4465 hsa-miR-585-3p hsa-miR-4643 hsa-miR-432-5p hsa-miR-4308 hsa-miR-452-3p hsa-miR-6730-3p hsa-miR-6869-5p hsa-miR-4324 hsa-miR-891b hsa-miR-181b-3p hsa-miR-411-5p hsa-miR-196b-3p hsa-miR-1185-2-3p
hsa-let-7a-2-3p hsa-miR-548c-5p hsa-miR-532-3p hsa-miR-598-5p hsa-miR-4658 hsa-miR-208a-5p hsa-miR-520c-5p hsa-miR-525-5p hsa-miR-3196 hsa-miR-4651 hsa-miR-544b hsa-let-7c-5p hsa-miR-425-3p hsa-miR-3667-3p hsa-miR-6803-5p hsa-miR-3180-5p hsa-miR-6849-5p hsa-miR-6799-5p hsa-miR-582-5p hsa-miR-6780a-3p hsa-miR-1228-5p hsa-miR-7704 hsa-miR-6775-5p hsa-miR-4423-3p hsa-miR-1260b
hsa-miR-6817-5p hsa-miR-1227-5p hsa-miR-99a-5p hsa-miR-665 hsa-miR-4253 hsa-miR-6071 hsa-miR-708-3p hsa-miR-1257 hsa-miR-4436b-3p hsa-miR-548ac hsa-miR-3125 hsa-miR-6086 hsa-miR-125b-2-3p hsa-miR-3934-3p hsa-miR-1825 hsa-miR-634 hsa-miR-3160-3p hsa-miR-557 hsa-miR-519a-5p hsa-miR-6847-3p hsa-miR-6864-5p hsa-miR-664a-5p hsa-miR-574-3p hsa-miR-4500 hsa-miR-195-3p
hsa-miR-6088 hsa-miR-3614-5p hsa-miR-8054 hsa-miR-4664-5p hsa-miR-4677-3p hsa-let-7e-5p hsa-miR-548u hsa-miR-3617-5p hsa-miR-3162-3p hsa-miR-942-3p hsa-miR-326 hsa-miR-4795-5p hsa-miR-5583-3p hsa-miR-378d hsa-miR-513a-3p hsa-miR-217-5p hsa-miR-205-5p hsa-miR-762 hsa-miR-9-3p hsa-miR-3616-5p hsa-miR-664a-3p hsa-miR-6879-5p hsa-miR-6721-5p hsa-miR-7-5p hsa-miR-4291
hsa-miR-2277-3p hsa-miR-6806-5p hsa-miR-7111-5p hsa-miR-98-3p hsa-miR-4744 hsa-miR-548w hsa-miR-519e-5p hsa-miR-4757-5p hsa-miR-6867-5p hsa-miR-6849-3p hsa-miR-1324 hsa-miR-4725-5p hsa-miR-4762-3p hsa-miR-7109-3p hsa-miR-510-3p hsa-miR-3936 hsa-miR-6852-5p hsa-miR-4296 hsa-miR-30c-2-3p hsa-miR-6743-5p hsa-miR-6867-3p hsa-miR-5697 hsa-miR-1236-3p hsa-miR-138-2-3p hsa-miR-548g-5p
hsa-miR-561-3p hsa-miR-205-3p hsa-miR-7-2-3p hsa-miR-6769b-5p hsa-miR-103b hsa-miR-4292 hsa-miR-548j-5p hsa-miR-1304-5p hsa-miR-4286 hsa-miR-892b hsa-miR-6715b-5p hsa-miR-4688 hsa-miR-1297 hsa-miR-1266-5p hsa-miR-6857-5p hsa-miR-1255b-5p hsa-miR-4667-3p hsa-miR-4705 hsa-miR-4756-5p hsa-miR-605-3p hsa-miR-21-5p hsa-miR-7852-3p hsa-miR-4436b-5p hsa-miR-5197-5p hsa-miR-621
hsa-miR-576-3p hsa-miR-410-3p hsa-miR-4517 hsa-miR-4520-2-3p hsa-miR-4692 hsa-miR-6882-5p hsa-miR-144-3p hsa-miR-1231 hsa-miR-1277-5p hsa-miR-4526 hsa-miR-4474-3p hsa-miR-6890-5p hsa-miR-27a-3p hsa-miR-6084 hsa-miR-96-5p hsa-miR-548ab hsa-miR-1199-3p hsa-miR-573 hsa-miR-6798-5p hsa-miR-4707-5p hsa-miR-588 hsa-miR-4498 hsa-miR-22-3p hsa-miR-495-5p hsa-miR-4518
hsa-miR-5681b hsa-miR-1537-3p hsa-miR-3140-5p hsa-miR-6817-3p hsa-miR-383-5p hsa-miR-539-5p hsa-miR-6732-5p hsa-miR-1537-5p hsa-miR-3681-3p hsa-miR-302c-5p hsa-miR-31-3p hsa-miR-937-5p hsa-miR-6083 hsa-miR-6769a-5p hsa-miR-3173-3p hsa-miR-4311 hsa-miR-4447 hsa-miR-106b-5p hsa-miR-4424 hsa-miR-4478 hsa-miR-6740-3p hsa-miR-526b-5p hsa-miR-4533 hsa-miR-6779-5p hsa-miR-1245b-3p
hsa-miR-1264 hsa-miR-23a-3p hsa-miR-4488 hsa-miR-595 hsa-miR-5000-3p hsa-miR-3615 hsa-miR-548au-5p hsa-miR-4276 hsa-miR-6875-3p hsa-miR-7157-5p hsa-miR-760 hsa-miR-5192 hsa-miR-218-5p hsa-miR-4712-5p hsa-miR-329-5p hsa-let-7i-5p hsa-miR-92a-3p hsa-miR-6864-3p hsa-miR-636 hsa-miR-323a-5p hsa-miR-767-3p hsa-miR-670-5p hsa-miR-518a-5p hsa-miR-4774-3p hsa-miR-3145-5p
hsa-miR-519b-3p hsa-miR-642b-3p hsa-miR-661 hsa-miR-3173-5p hsa-miR-934 hsa-miR-4470 hsa-miR-191-5p hsa-miR-27b-3p hsa-miR-548bb-5p hsa-miR-6790-5p hsa-miR-4758-3p hsa-miR-1299 hsa-miR-4796-5p hsa-miR-378a-5p hsa-miR-411-3p hsa-miR-548aj-5p hsa-miR-520h hsa-miR-1204 hsa-miR-1266-3p hsa-miR-378a-3p hsa-miR-515-5p hsa-miR-145-5p hsa-miR-3201 hsa-miR-2110 hsa-miR-3691-5p
hsa-miR-4472 hsa-miR-548m hsa-miR-548l hsa-miR-4499 hsa-miR-374a-3p hsa-miR-543 hsa-miR-7854-3p hsa-miR-584-3p hsa-miR-513c-3p hsa-miR-2113 hsa-miR-6507-3p hsa-miR-6829-3p hsa-miR-4653-3p hsa-miR-200a-3p hsa-miR-197-3p hsa-miR-6873-5p hsa-miR-3151-5p hsa-miR-7158-5p hsa-miR-328-5p hsa-miR-4781-3p hsa-miR-216b-5p hsa-miR-4490 hsa-miR-34c-5p hsa-miR-369-3p hsa-miR-1288-3p
hsa-miR-3158-5p hsa-miR-4482-5p hsa-miR-3682-5p hsa-miR-591 hsa-miR-3911 hsa-miR-513b-5p hsa-miR-190a-3p hsa-miR-4698 hsa-miR-548bb-3p hsa-miR-548y hsa-miR-4497 hsa-miR-618 hsa-miR-4493 hsa-miR-8057 hsa-miR-6081 hsa-miR-6735-3p hsa-miR-206 hsa-miR-4790-3p hsa-miR-212-5p hsa-miR-514a-5p hsa-miR-4463 hsa-miR-6832-5p hsa-miR-5091 hsa-miR-302b-3p hsa-miR-302c-3p
hsa-miR-6738-5p hsa-miR-212-3p hsa-miR-6877-3p hsa-miR-4325 hsa-miR-362-3p hsa-miR-4432 hsa-miR-4681 hsa-miR-10b-3p hsa-miR-219a-5p hsa-miR-1972 hsa-miR-181a-3p hsa-miR-4302 hsa-miR-4757-3p hsa-miR-5702 hsa-miR-484 hsa-miR-659-3p hsa-miR-5094 hsa-miR-298 hsa-miR-6715b-3p hsa-miR-5189-5p hsa-miR-1296-3p hsa-miR-7159-5p hsa-miR-3140-3p hsa-miR-6507-5p hsa-miR-4307
